Neoplasms
Homo sapiens, Enrichr library PhenGenI Association 2021

Set type: genes mapped to variants associated with a trait
Resource: https://www.ncbi.nlm.nih.gov/gap/phegeni

Genes (113):
ABCA12 ABO AFP AGER AHCYP5 AKR1B1P6 APOB APOC1 ATP2B1 B3GNT3 BAZ1B BCL3 BSX CAPN6 CELSR2 CERT1 CETP CST2 CST5 DMRTA1 DNAH2 DNAJB9 FADS1 FAM3B FCHO1
FERD3L FSTL5 FTH1P3 FTO FUT2 FUT6 GAPDHP68 GCKR GLRA3 GRHL1 HERPUD1 HMGCR HNRNPA1P47 HNRNPKP4 IKZF2 ITPK1 KLK2 KLK3 LINC00410 LINC00547 LINC00861 LINC01248 LINC01249 LINC02903 LIPC
LOC101928694 LOC401478 LPIN3 LPL MAML3 MBNL1 MEGF11 MGAT4A MIR297 MSMB MTHFD2P1 MX1 NAALADL2 NALF1 NCOR2 NDN NFKB1 NRBP1 OTUD7B PBX2 PITX2 PLCG1 PMFBP1 POC5 POLK
POLR1F PPIAP24 PPIP5K1 PRDM16 PWRN2 RARG RASA1 RBFOX1 RNA5SP87 RNU6-75P RNU7-2P RPL13AP24 RPL23AP81 RPL30P9 RPL32P14 RPL34P23 RPL36AP21 RPL6P5 RPL9P19 RPS12P24 SEMA5B SH3GL2 SIK3 SLC30A3 SLC39A8
SUCNR1 SUGP1 SUMO2P5 TCF7L2 TDRD15 TEAD4 THEMIS3P TMPRSS2 TRIB1 UBA52P6 ZCCHC8 ZFHX3 ZPR1
